Organism: Homo sapiens
Source: Harmonizome dataset GO Biological Process Annotations 2025
Set type: biological process
Association: gene-biological process associations from curated gene annotations
Measurement: association by literature curation

Genes (7):
ABCB4, TRIAP1, CETP, ABCA3, PRELID1, PRAP1, DBI

Gene set: regulation of phospholipid transport
Any process that modulates the frequency, rate or extent of phospholipid transport. (Gene Ontology, GO_2001138)
Link: http://amigo.geneontology.org/amigo/term/GO:2001138
